Gene set: Neuroblastoma SK-N-BE BTO:0002696 0h P003958-1
Species: Homo sapiens
Database: Enrichr library ProteomicsDB 2020
Set type: proteins with high abundance in a cell line or tissue by mass spectrometry
Resource: https://www.proteomicsdb.org/

Genes (349):
ZBTB2, HBA2, TXN2, GTF2IRD1, H4C9, ABCB1, FBXO11, NEDD4, MRPS14, STK11, EVI5, PEX13, TRMT13, RPL27, METAP2, STON2, AP5S1, ABI2, HNRNPA2B1, DCUN1D3, ANP32E, ABCB6, HSD17B11, IPO13, PHF12,
MAGOHB, YY1AP1, COQ3, DDC, PTK2, NEFM, SMYD2, DDX6, ITGA1, MTCH2, WHR1, VHL, PEX26, ZW10, TIMM9, CRIP2, PLCB4, SMYD3, SYNPO2, MRPL43, CDK4, AP3S2, CCDC126, PTPRS, TMT1A,
HNRNPLL, RPS26, PITPNB, UBE2B, ABCA3, VAMP2, ZNF516, FXR1, A1BG, ACTR3B, TMEM9, PHF21A, GFPT2, CIRSR, KRAS, SERINC1, ROMO1, ZC3HAV1L, ROBO1, NUDT5, UCHL1, IL18R1, SSRP1, GZF1, LPIN1,
PANX1, CERS2, PLXNA2, TMED4, PPP2R5C, GAP43, UQCRFS1, HNRNPU, RAB23, CDO1, TNRC6C, AHDC1, CNBP, ACE, BUD13, RPS27, NEFL, CYB561, GNA11, CHN1, GNAO1, STARD13, CCP110, PDSS2, NDUFA6,
NRCAM, IGFBP5, VPS26B, SH3PXD2A, L1CAM, DPY19L1, CACNA2D1, BZW2, PSMG4, PPP6C, RAB2B, SF3B5, DMXL2, POLI, NUP205, MB21D2, TMEM120B, DUSP12, FUS, GPRIN1, NDUFS6, ARHGAP39, PRCP, CELF1, UQCC4,
PIN1, MTNAP1, DDRGK1, VAMP4, SLC39A6, REST, CADM1, SYT1, RGL2, HABP4, TMOD1, TMEM38B, CEP44, RUFY3, TMED10, THY1, HPDL, STRA6, PSMB1, ITPA, PTRH2, DOHH, TMEM41B, ZFPL1, MCM8,
DHX9, AASDHPPT, CEP41, ABCC5, PGAM1, TIMM13, CAMSAP2, KATNAL1, ADAT1, SPC24, MRPS7, PDLIM5, RAB3C, SRP72, MAP1A, SEPTIN11, RANGAP1, ARVCF, SFR1, UCK1, LIMCH1, DYNC1LI1, ATP6V0C, SIRAL2, PAM,
RBMS1, FKBP14, LATS1, DUT, GPX7, PDLIM3, SEC22A, SULF2, KDM6A, LARP6, BARD1, FBXW11, OGDHL, SLC6A6, GRAMD4, RPA2, FDPS, TBCA, MAOA, CLGN, GNG4, KHDRBS1, CTSB, AP3M2, EIF3B,
SV2A, GAB1, TPT1, CORO2A, SPCS1, RNF7, NOMO2, LIN9, CKS1B, IFRD1, NCAM1, CRMP1, MKRN2, FAAP100, CDK5, SEC13, HSP90AB4P, ATP1A3, MAPT, C1orf50, HDAC2, GDI1, NAPB, DPYSL2, PLAT,
SAPCD2, CPNE8, SCG2, LYST, PPP6R2, POFUT4, GSE1, PAK2, KHDRBS3, C6orf120, VANGL2, ANK2, PPP1R9A, TMEM223, CNTN1, INA, TNRC18, LUC7L3, PDE6D, PMM1, ARL6, GPAM, ZDHHC17, PICK1, TMPPE,
EIF1AD, EPM2AIP1, RBBP7, KIF3C, RBBP4, EPC1, CSPP1, FECH, TRERF1, SIGMAR1, TMEM205, SENP2, TRIO, ZBTB35, SIK2, PODXL2, COX6A1, VPS54, MANSC1, DIABLO, ATAD1, XXYLT1, SLC2A6, IMPDH1, USP40,
KIF21A, PPM1E, DNAJC6, LEPROTL1, KIF5C, WDR45B, NCS1, CRELD1, CSNK2A1, SERPINC1, MRPS17, WASF1, TIMM22, DYNC1LI2, NIPA2, EML4, MAP1B, CDC26, CHGB, GAL, NDEL1, ARHGDIA, FBXL12, SKIC2, CD276,
CALU, TPCN1, GDPD1, GNG11, LZTS1, ASF1A, CCDC102A, UBE2T, FCER1G, MYO1B, AP1S1, SPC25, TCIRG1, KATNB1, SREBF2, ITGB8, ZMYM2, CBFA2T2, TMEM87A, GPSM1, VGF, CASZ1, NME7, CISD1, TMEM43,
SEZ6L2, CENPQ, SLC25A32, R3HDM1, LNPK, LETMD1, MRPS18B, ENO2, TFPI2, SENP6, RBSN, ZHX1, CDC42SE1, LIN28B, SLC7A2, CTNNA2, SNX3, FSCN1, APBB1, CASP2, TUBB3, SNX14, ARSB, SEPTIN2
